GO term: regulation of vasculature development
Species: Rattus norvegicus
Database: Gene Ontology annotations
Description: Any process that modulates the frequency, rate or extent of vasculature development.
Identifier: GO:1901342
Parent terms: is a regulation of multicellular organismal development
Regulates: regulates vasculature development
Child terms with annotated genes: regulation of angiogenesis (381); regulation of placenta blood vessel development (1); negative regulation of vasculature development (167); positive regulation of vasculature development (219)
Aspect: biological process
Further genes annotated only to more specific terms: 388
Evidence codes: IMP mutant phenotype; ISO sequence orthology

Genes annotated directly (3):
- Adam10 (ADAM metallopeptidase domain 10): involved in, ISO
- Id1 (inhibitor of DNA binding 1): involved in, IMP PMID:21472453
- Mir223 (microRNA 223): involved in, ISO
